Phenotype: Glc3Man9GlcNAc absent from cell
Species: Schizosaccharomyces pombe
Database: PomBase single-locus phenotype annotations
Description: A cell phenotype observed in the vegetative growth phase of the life cycle in which the amount of Glc3Man9GlcNAc measured in a cell is too low to detect. Glc3Man9GlcNAc2 is an N-glycan that is involved in post-translational modification of proteins, and consists of a branched ten-membered mannooligosaccharide containing three D-glucose residues, nine D-mannosyl residues and two N-acetylglucosamine residues.
Identifier: FYPO:0001211
Synonyms: absent Glc3Man9GlcNAc; G3M9 glycan absent from cell; Glc3Man9GlcNAc absent from cell during vegetative growth; Glc3Man9GlcNAc2 absent from cell
Parent terms: is a polysaccharide absent from cell; is a decreased phospholipid level

Genes whose perturbation gives this phenotype (1):
- alg6 (glucosyltransferase Alg6): alg6delta (deletion, Chromatography) PMID:9813085
